# hypomyelinating leukodystrophy 11

Organism: Rattus norvegicus
Source: Alliance of Genome Resources disease annotations
Evidence codes: IEA electronic annotation

A hypomyelinating leukodystrophy characterized by autosomal recessive inheritance of delayed psychomotor development and other neurologic features associated with hypomyelination that has material basis in homozygous or compound heterozygous mutation in the POLR1C gene on chromosome 6p21.

Associated genes (1):
- Polr1c (RNA polymerase I and III subunit C): implicated via orthology, IEA based on POLR1C (Hsa)

Identifier: DOID:0060792
Synonyms: 4H leukodystrophy 3; HLD11
Parent terms: is a autosomal recessive disease; is a hypomyelinating leukodystrophy
